Compounds and their targets, DrugCentral
Organism: Flaveria bidentis

acetazolamide: Carbonic anhydrase (P46510; pKi 7.57; enzyme)
